Organism: Sus scrofa
Source: Gene Ontology annotations
Aspect: biological process
Evidence codes: IEA electronic annotation

Genes annotated directly: involved in, IEA (9):
CDH3 EXTL3 FGF10 FGF7 MDK STXBP4 TGM1 TINCR YAP1

GO term: positive regulation of keratinocyte proliferation
Any process that increases the rate, frequency or extent of keratinocyte proliferation. Keratinocyte proliferation is the multiplication or reproduction of keratinocytes, resulting in the expansion of a cell population.
Identifier: GO:0010838
Parent terms: is a regulation of keratinocyte proliferation; is a positive regulation of epithelial cell proliferation
Regulates: positively regulates keratinocyte proliferation
